GO0008066 glutamate receptor activity
Rattus norvegicus, miEAA, miRWalk GO mature

microRNAs (1):
- rno-miR-34a-5p
